Organism: Homo sapiens
Source: Probes & Drugs

Targets (4):
- COQ8A (coenzyme Q8A): inhibitor; biochemical pActivity 6.32
- RIPK1 (receptor interacting serine/threonine kinase 1): biochemical pActivity 6.03
- RIPK2 (receptor interacting serine/threonine kinase 2): inhibitor; biochemical pActivity 8.6; cellular pActivity 8.4
- RIPK3 (receptor interacting serine/threonine kinase 3): inhibitor; biochemical pActivity 7.15; cellular pActivity 7.11

Compound: GSK872
